# MACROCEPHALY, ACQUIRED, WITH IMPAIRED INTELLECTUAL DEVELOPMENT

Organism: Rattus norvegicus
Source: Rat Genome Database disease ontology annotations
Evidence codes: ISO sequence orthology

Genes annotated directly (1):
- Nfib (nuclear factor I/B): ISO from OMIM; ISO from ClinVar PMID:25741868

Identifier: DOID:9002787
Synonyms: acquired macrocephaly with impaired intellectual development; MACID; MACROCEPHALY, ACQUIRED, WITH MENTAL RETARDATION
Parent terms: is a intellectual disability; is a Macrocephaly
